GO term: negative regulation of vascular associated smooth muscle cell differentiation
Species: Homo sapiens
Database: Gene Ontology annotations
Description: Any process that stops, prevents or reduces the frequency, rate or extent of vascular smooth muscle cell differentiation.
Identifier: GO:1905064
Synonyms: down regulation of vascular associated smooth muscle cell differentiation; down regulation of vascular smooth muscle cell differentiation; down regulation of VSMC differentiation; down-regulation of vascular associated smooth muscle cell differentiation; down-regulation of vascular smooth muscle cell differentiation; down-regulation of VSMC differentiation
Parent terms: is a negative regulation of smooth muscle cell differentiation; is a regulation of vascular associated smooth muscle cell differentiation
Regulates: negatively regulates vascular associated smooth muscle cell differentiation
Child terms with annotated genes: negative regulation of aortic smooth muscle cell differentiation (1); negative regulation of cardiac vascular smooth muscle cell differentiation (1)
Aspect: biological process
Evidence codes: IDA direct assay; IMP mutant phenotype; ISS sequence or structural similarity

Genes annotated directly (11):
- NFATC2 (nuclear factor of activated T cells 2): involved in, IDA (results in development of smooth muscle cell of the pulmonary artery) PMID:23853098
- PDGFB (platelet derived growth factor subunit B): involved in, IDA (occurs in smooth muscle cell of the pulmonary artery) PMID:19088079
- DNMT1 (DNA methyltransferase 1): involved in, IMP (part of cellular response to hypoxia; occurs in smooth muscle cell of the pulmonary artery; part of negative regulation of phenotypic switching) PMID:27021683
- MIR221 (microRNA 221): involved in, IMP (occurs in pulmonary artery) PMID:18548003; IMP (occurs in smooth muscle cell of the pulmonary artery) PMID:19088079
- NFATC3 (nuclear factor of activated T cells 3): involved in, IDA (results in development of smooth muscle cell of the pulmonary artery) PMID:23853098
- NFATC1 (nuclear factor of activated T cells 1): involved in, IDA (results in development of smooth muscle cell of the pulmonary artery) PMID:23853098
- MIR15B (microRNA 15b): involved in, IMP (occurs in pulmonary artery) PMID:18548003
- MIR100 (microRNA 100): involved in, IMP (occurs in pulmonary artery) PMID:18548003
- PDCD4 (programmed cell death 4): involved in, IDA (occurs in pulmonary artery) PMID:18548003
- FGF9 (fibroblast growth factor 9): involved in, ISS
- MIR26A1 (microRNA 26a-1): involved in, IDA (occurs in aortic smooth muscle cell; part of transforming growth factor beta receptor signaling pathway) PMID:20857419

Further genes annotated to more specific terms (2):
- HEY2 (hes related family bHLH transcription factor with YRPW motif 2)
- MIR21 (microRNA 21)
